microRNA set: Wdcp
Species: Mus musculus
Database: miEAA, miRTarBase mature

microRNAs (3):
mmu-miR-342-3p, mmu-miR-350-3p, mmu-miR-377-3p
